# PMC5842026-mmc3.xlsx-TFs Overlap iTreg Th17-30 Th17 Down

Organism: Homo sapiens
Source: Enrichr library Rummagene signatures
Set type: gene sets mined from supplementary tables of open-access papers
Resource: https://rummagene.com/

Labelled down (30):
ABTB3, AJUBA, ANKRD55, ATXN1, CDKN2C, CIITA, CUX2, DBP, E2F2, E2F8, EGR4, FBXO15, GATA3, HDAC9, IKZF2, KLF3, MAML3, MEF2C, MYB, NAB2, NFATC1, POU2F2, PRDM8, RXRA, SNAI3,
TBL1X, TBL1Y, TCF7L2, ZEB2, ZHX2

Study: PMC5842026
